# autosomal recessive spinocerebellar ataxia 21

Organism: Xenopus tropicalis
Source: Alliance of Genome Resources disease annotations
Evidence codes: IEA electronic annotation

An autosomal recessive cerebellar ataxia that has material basis in homozygous or compound heterozygous mutation in the SCYL1 gene on chromosome 11q13.

Associated genes (1):
- scyl1 (SCY1-like, kinase-like 1): implicated via orthology, IEA based on SCYL1 (Hsa), yata (Dme)

Identifier: DOID:0111155
Synonyms: acute infantile liver failure-cerebellar ataxia-peripheral sensory motor neuropathy syndrome; autosomal recessive spinocerebellar ataxia 21 with hepatopathy; CALFAN SYNDROME; SCAR21; SCYL1-RELATED CONDITION
Parent terms: is a autosomal recessive cerebellar ataxia
